# pharyngeal pumping (GO:0043050)

Organism: Caenorhabditis elegans
Source: WormEnrichr library GO Biological Process 2018
Set type: genes annotated to a Gene Ontology biological process

Genes (16):
atp-2, nas-7, eat-2, smn-1, nas-5, pxl-1, tni-4, fat-3, unc-36, unc-54, slo-1, nas-6, nuo-1, myo-1, alp-1, csk-1
